Organism: Mus musculus
Source: miEAA, NPInter mature

microRNAs (8):
- mmu-miR-290a-5p
- mmu-miR-292a-5p
- mmu-miR-293-5p
- mmu-miR-296-5p
- mmu-miR-493-3p
- mmu-miR-7061-3p
- mmu-miR-7239-3p
- mmu-miR-760-3p

microRNA set: Lasp1
